# glutamine family amino acid biosynthetic process (GO:0009084)

Organism: Saccharomyces cerevisiae
Source: YeastEnrichr library GO Biological Process 2018
Set type: genes annotated to a Gene Ontology biological process

Genes (26):
ARG1 ARG2 ARG3 ARG5 ARG7 ARG8 CIT1 CIT2 CPA1 CPA2 GDH1 GDH3 GLN1 GLT1 IDH1 IDH2 IDP1 MEU1 ORT1 PRO1 PRO2 PRO3 PUT1 PUT2 URA2
YHR033W
